# regulation of phosphorylation (GO:0042325)

Organism: Caenorhabditis elegans
Source: WormEnrichr library GO Biological Process AutoRIF Predicted zscore
Set type: genes predicted for the term from their co-expression with genes already linked to it

Genes (200):
acr-5, acy-2, amt-3, asd-1, atf-7, atg-18, baz-2, bet-2, bug-1, C03H5.6, C16E9.2, C33A11.2, C41D11.3, cab-1, cam-1, capg-1, cbp-1, cdc-14, cdl-1, cfp-1, cha-1, chdp-1, ckr-2, clh-2, cls-3,
coh-1, daf-1, daf-3, daf-37, daf-5, dct-1, ddx-17, dgk-3, dkf-2, dmsr-8, dop-2, dop-5, dpy-21, dpy-28, eat-4, egl-2, egl-27, egrh-1, elks-1, epg-7, F10E7.9, F11A6.3, F38B7.3, F54C8.6, F54C9.7,
F54G2.1, F58D5.5, fbxa-152, fbxa-24, fkh-7, fmil-1, gar-1, gcy-15, gcy-18, gcy-19, gcy-7, glc-3, glr-3, grk-1, gsp-2, hel-1, ida-1, ilcr-1, ipla-2, jmjd-2, K10C3.4, K11H12.9, kcnl-3, kvs-2, kvs-3,
lag-1, let-526, lgc-56, lgg-2, lin-59, lmn-1, lsy-12, M02E1.1, M03C11.1, mbk-2, mcm-7, mec-4, mfsd-6, mgl-3, mig-38, miz-1, mstr-1, mtm-3, nca-2, ncx-4, nhl-3, nhr-157, nhr-20, nhr-250, nhr-274,
nhr-4, nhr-6, nhr-71, nhr-88, nrde-3, nrsn-1, nrx-1, nsy-1, odr-10, ogt-1, olrn-1, panl-3, pbrm-1, pcn-1, pde-2, pde-3, pghm-1, pig-1, pkn-1, pll-1, pmk-2, ppk-1, pqe-1, pqn-65, prhg-1,
ptp-3, qui-1, R04E5.8, R09F10.3, R10F2.5, R13H7.2, rbf-1, rbr-2, rga-6, rgs-7, rimb-1, rpi-2, scd-2, sdc-1, sea-2, ser-3, set-16, sli-1, sma-9, smk-1, snx-27, sop-2, spr-4, srsy-2, srw-11,
srw-71, sta-1, str-38, sul-2, sulp-1, sur-2, swan-1, swsn-6, swsn-7, T04C9.1, T13A10.2, T19H5.4, T28B11.1, T28D6.5, tam-1, tbc-8, ten-1, tlk-1, trk-1, trp-2, twk-2, tyra-3, ubc-21, ubc-3, unc-10,
unc-103, unc-108, unc-119, unc-16, unc-2, unc-26, unc-31, unc-40, unc-51, unc-79, unc-80, W05H9.2, wdfy-3, wnk-1, xpo-1, Y106G6G.2, Y41D4A.7, Y50D7A.8, Y53F4B.12, Y54G2A.26, Y57G11C.18, zen-4, zer-1, zfp-1, ZK721.3
